Leber congenital amaurosis 4
Xenopus laevis, Alliance of Genome Resources disease annotations

A Leber congenital amaurosis that is characterized by a relatively severe phenotype, with maculopathy and marked bone-spicule pigmentary retinopathy in most and keratoconus and cataract in a large subset and that has material basis in mutation in the AIPL1 gene on chromosome 17p13.

Identifier: DOID:0110332
Synonyms: amaurosis congenita of Leber, 4; LCA4; Leber congenital amaurosis, type 4
Parent terms: is a autosomal recessive disease; is a Leber congenital amaurosis
Evidence codes: IEA electronic annotation

Associated genes (2):
- aipl1.L (aryl hydrocarbon receptor interacting protein like 1 L homeolog): implicated via orthology, IEA based on AIPL1 (Hsa)
- aipl1.S (aryl hydrocarbon receptor interacting protein like 1 S homeolog): implicated via orthology, IEA based on AIPL1 (Hsa)
